Organism: Homo sapiens
Source: TransmiR v3, ChIP-seq

Level 1: binding at a predicted promoter (64):
- hsa-mir-615
- hsa-mir-135a-2
- hsa-mir-3926-1
- hsa-mir-8083
- hsa-mir-513c
- hsa-mir-3156-3
- hsa-mir-12136
- hsa-mir-137
- hsa-mir-2276
- hsa-mir-11399
- hsa-mir-1302-9
- hsa-mir-8089
- hsa-mir-12125
- hsa-mir-130b
- hsa-mir-7978
- hsa-mir-563
- hsa-mir-1-1
- hsa-mir-3648-1
- hsa-mir-5700
- hsa-mir-548x
- hsa-mir-4520-1
- hsa-mir-29c
- hsa-mir-10401
- hsa-mir-7161
- hsa-mir-6724-4
- hsa-mir-7-3
- hsa-mir-199a-2
- hsa-mir-133a-2
- hsa-mir-6783
- hsa-mir-626
- hsa-mir-3921
- hsa-mir-6724-3
- hsa-mir-8063
- hsa-mir-153-1
- hsa-mir-4796
- hsa-mir-548ax
- hsa-mir-373
- hsa-mir-568
- hsa-mir-214
- hsa-mir-3185
- hsa-mir-1251
- hsa-mir-4671
- hsa-mir-1302-10
- hsa-mir-301b
- hsa-mir-5571
- hsa-mir-486-1
- hsa-mir-5590
- hsa-mir-6859-2
- hsa-mir-6724-1
- hsa-mir-8065
- hsa-mir-508
- hsa-mir-4793
- hsa-mir-7154
- hsa-mir-29b-2
- hsa-mir-934
- hsa-mir-372
- hsa-mir-10396b
- hsa-mir-371a
- hsa-mir-2682
- hsa-mir-5692c-2
- hsa-mir-1302-1
- hsa-mir-10522
- hsa-mir-8485
- hsa-mir-6859-3

Level 2: binding at a promoter supported by high-throughput data (10):
hsa-mir-6780b, hsa-mir-6516, hsa-mir-767, hsa-mir-4485, hsa-mir-196a-1, hsa-mir-4727, hsa-mir-1253, hsa-mir-105-1, hsa-mir-3680-1, hsa-mir-105-2

Transcription factor: MBD1 (methyl-CpG binding domain protein 1)
